Organism: Mus musculus
Source: UniBind robust binding sites (part 6 of 6)
Method: ChIP-seq peaks with a well-placed motif match, within 1000 bases of a transcription start site; from most of the collection's experiments

Genes with a site, most supported first, continued:
Zfp995, Zfp943, Zfp942, Gm7072, Zfp944, Zfp758, Zfp946, Kremen2, ENSMUSG00000085185, Ntn3, Tedc2, Eci1, Caskin1, Pkd1, Nherf2, Npw, Zfp598, Meiob, Clcn7, Unkl, ENSMUSG00000117437, ENSMUSG00000117577, Gng13, Ccdc78, Antkmt,
Metrn, Gm50367, Wdr24, Rhot2, Rab40c, Gm16278, Pigq, Axin1, Arhgdig, Rgs11, Neurl1b, Gm50274, Ggnbp1, Bak1, Mir7214, Gm49793, Bltp3a, Tcp11, Gm50238, Scube3, Tead3, Trp53cor1, Gm36199, ENSMUSG00000117786, Pde9a,
Gm38099, ENSMUSG00000013562, Zfp870, Cyp4f41-ps, Zfp472, Zfp563, Rab11b, ENSMUSG00000090952, Tapbp, Gm19412, Col11a2, Gm50336, Tap2, Gm20496, Hspa1l, Hspa1a, Msh5, Mir6973a, H2-D1, H2-Q4, ENSMUSG00000079505, H2-Q10, ENSMUSG00000086867, Flot1, Nrm,
ENSMUSG00000098716, Mir1894, ENSMUSG00000092368, H2-T13, Ppp1r11, Zfp57, Or2i1, H2-M3, Ptchd4, ENSMUSG00000117011, Pla2g7, ENSMUSG00000089849, Runx2, ENSMUSG00000073394, Tmem151b, Nfkbie, Rsph9, Mad2l1bp, Tjap1, Mir6976, Ptk7, Tbcc, Tfeb, ENSMUSG00000117009, Satb1,
ENSMUSG00000103753, Gm5094, Kcnh8, Gm27217, Kat2b, Zfp119a, Zfp959, Zfp119b, Fsd1, Micos13, Cntnap5c, Efna5, Twsg1, Gm49932, Rab12, Lama1, Arhgap28, Tmem200c, Gm38593, ENSMUSG00000117069, Akain1, ENSMUSG00000096988, Tgif1, Gm9320, Emilin2,
Spdya, Clip4, Slc30a6, Ttc27, Gm50021, Fez2, Vit, Strn, Gm49985, Dhx57, Morn2, Cdkl4, Tmem178, Kcng3, Mta3, Six3, Gm28528, Srbd1, Epas1, Pigf, Cript, 0610012D04Rik, Gm30794, ENSMUSG00000117361, Adcyap1,
Svil, Mpp7, Colec12, Greb1l, Riok3, Aqp4, Rnf125, Garem1, Dtna, Sft2d3, Ercc3, Fam13b, Nme5, Brd8, Kif20a, Cdc23, Cdc25c, ENSMUSG00000097755, Kdm3b, Reep2, Ctnna1, Lrrtm2, Cxxc5, ENSMUSG00000100320, Pfdn1,
ENSMUSG00000065145, Gm38097, 3222401L13Rik, Pcdhga1, Gm37118, ENSMUSG00000103081, Fchsd1, Gm41708, ENSMUSG00000117674, Grxcr2, Lars1, Pou4f3, Gpr151, ENSMUSG00000117926, ENSMUSG00000098284, Gm38337, Trim36, ENSMUSG00000103616, Lvrn, 9130209A04Rik, Prr16, Sncaip, Snx24, Prdm6, Gm50361,
Zfp608, ENSMUSG00000118153, C330018D20Rik, Ccdc192, 1700066O22Rik, 2210409D07Rik, Adamts19, Ndst1, Camk2a, Slc6a7, Gm46637, Lncbate10, Bvht, Ablim3, Adrb2, Gm9949, Spink13, Apcdd1, Gm50128, Piezo2, Wdr7, Onecut2, Gm50352, Gm50354, Gm50353,
Gm37643, Gm50118, Rax, ENSMUSG00000097907, Lman1, Ccbe1, Gm15958, Pmaip1, Mc4r, Impa2, Cidea, B430212C06Rik, Ldlrad4, Dcc, ENSMUSG00000076229, ENSMUSG00000117754, Lipg, Slc14a1, Kcng2, D330025C20Rik, Sall3, Gm27239, Galr1, ENSMUSG00000117888, Gm50416,
Dipk1c, ENSMUSG00000089760, Neto1, Socs6, Rttn, Mir6359, Dok6, Gm45871, Cpt1a, Lrp5, ENSMUSG00000117739, Ndufs8, Rps6kb2, Gm50230, ENSMUSG00000093346, ENSMUSG00000117873, Ssh3, Grk2, Rhod, A930001C03Rik, Top6bl, Bbs1, Rin1, Cnih2, Ovol1,
ENSMUSG00000117861, Gm16538, Slc25a45, Capn1, Ppp2r5b, Gm50198, Pygm, Rasgrp2, Gm14965, Gm50151, Catsperz, Nudt22, Trpt1, Gm54798, Plaat3, Plaat5, Wdr74, Stx5a, Tex54, Polr2g, Zbtb3, Eml3, Rom1, ENSMUSG00000114220, Ahnak,
ENSMUSG00000064032, Myrf, ENSMUSG00000118330, Syt7, Lrrc10b, Mrpl16, Or4d11, Rfk, Gda, Cemip2, Gm50300, Entrep1, Pip5k1b, ENSMUSG00000117979, Dock8, Gm50376, Gm50378, D930032P07Rik, Rln1, Cd274, Ermp1, Il33, Gldc, ENSMUSG00000058816, Prkg1,
Ifit2, Kif20b, Rpp30, Gm50112, A330032B11Rik, Cyp26a1, Myof, Rbp4, Plce1, Hells, Pdlim1, Rrp12, Hoga1, Zfyve27, ENSMUSG00000117958, Scd1, Sec31b, Ndufb8, Pax2, Sema4g, ENSMUSG00000117848, Fgf8, Elovl3, Cuedc2, ENSMUSG00000118040,
As3mt, Ina, Gm50339, Sh3pxd2a, Cfap43, Gsto2, ENSMUSG00000089004, Gm26629, Sorcs1, Rbm20, Adra2a, Tcf7l2, Casp7, Plekhs1, Gm32441, Afap1l2, 4930449E18Rik, Hspa12a, Shtn1, Vax1, Emx2, ENSMUSG00000043623, Fam204a, Prlhr, Sfxn4,
Zfp950, Acbd7, Fam107b, Gm13189, Bend7, Phyh, Mcm10, Optn, Gata3, Gm13256, ENSMUSG00000025783, Sfmbt2, Prkcq, Itga8, E030013I19Rik, Mindy3, Gm37811, C1ql3, Gm37356, St8sia6, Gm38257, ENSMUSG00000085193, Gm13324, Skida1, Msrb2,
Ptf1a, Ptf1aos, Myo3a, Psd4, Cysrt1, Rnf208, Npdc1, Ptgds, Tmem141, ENSMUSG00000086779, Pmpca, Entr1, Egfl7, Gm20532, Agpat2, Mymk, Fam163b, Vav2, Rxra, Ak8, Spaca9, Cfap77, Ntng2, 6530402F18Rik, Rapgef1,
Coq4, Trub2, Cercam, ENSMUSG00000039798, Ass1, Aif1l, Prrc2b, Bbln, Pip5kl1, ENSMUSG00000075405, St6galnac4, Garnl3, Ralgps1, Zbtb34, Lmx1b, Mvb12b, Pbx3, Fbxw2, Dab2ip, Gm13446, Ptgs1, Crb2, Gm27197, Gm13589, Scai,
Arhgap15os, Gm13479, Acvr2a, Mmadhc, Gm13483, Gm13497, Nmi, Arl5a, A430018G15Rik, Cacnb4, Galnt13, Kcnj3, ENSMUSG00000084938, 4930555B11Rik, Ly75, Itgb6, Rbms1, Ifih1, Gca, Grb14, Cobll1, ENSMUSG00000086881, Csrnp3, Nostrin, Spc25,
Klhl23, Erich2, Erich2os, ENSMUSG00000088066, Itga6, Rapgef4, Chn1os1, ENSMUSG00000084791, Hoxd11, Hoxd8, Hoxd1, Mtx2, E030042O20Rik, Rbm45, Sestd1, Gm14469, Nup35, Gm22652, Zfp804a, Zswim2, Calcrl, Ctnnd1, Ube2l6, Timm10, C1qtnf4,
Ptpmt1, ENSMUSG00000091037, Acp2, ENSMUSG00000086206, Lrp4, Zfp408, Creb3l1, Pex16, Mir7000, Mapk8ip1, Chst1, Trp53i11, Tspan18, Alx4, Accs, Ttc17, Gm10801, Rag1, Prr5l, Ldlrad3, Elf5, Abtb2, Fbxo3, 4931422A03Rik, ENSMUSG00000087473,
Tcp11l1, Prrg4, ENSMUSG00000098946, ENSMUSG00000099243, Paupar, Pax6os1, Gm14014, Gm45346, Lin7c, Ano3, Emc7, Ryr3, Grem1, Arhgap11a, Gjd2, Gjd2os, ENSMUSG00000085222, ENSMUSG00000103562, Thbs1, Gm13986, Fsip1, Bmf, Ivd, Ccdc32, Rad51,
Dll4, Gm14207, Ltk, Tyro3, Gm28042, ENSMUSG00000087458, Jmjd7, Ehd4, Snap23, Tmem62, ENSMUSG00000105465, Gm22953, Hypk, Serinc4, Mfap1b, Wdr76, Mfap1a, Frmd5, Ctdspl2, Mageb3, B2m, Sord, ENSMUSG00000081219, Coxfa4l3, Slc24a5,
Myef2, Fbn1, ENSMUSG00000053615, Fgf7, Ncaph, Itpripl1, Adra2b, Fahd2a, Kcnip3, Mrps5, Nphp1, Fbln7, Gm28196, Idh3b, Lzts3, Slc4a11, Mir6973b, Mavs, Adra1d, Gm39938, Prnp, Prn, Slc23a2, Gm14051, Chgb,
Bmp2, Gm36967, ENSMUSG00000082849, ENSMUSG00000085640, Flrt3, Snrpb2, Ovol2, ENSMUSG00000084837, Rbbp9, Sec23b, Slc24a3, ENSMUSG00000001768, Naa20, 6430503K07Rik, ENSMUSG00000098763, Syndig1, ENSMUSG00000074737, Zfp120, 3300002I08Rik, Acss1, E130215H24Rik, Vsx1, Ninl, Tcf15, Dusp15,
Xkr7, Pxmp4, Map1lc3a, Ggt7, Mmp24, Gm14169, Tgif2, 5730471H19Rik, Nnat, Gm25129, Slc32a1, Gm14204, Gm14205, Ppp1r16b, Gm16751, Gm14241, Ptprt, 9430021M05Rik, Gdap1l1, Rims4, Ywhab, Sys1, Gm14302, Gm20458, Pltp,
Eya2, Ncoa3, Gm11464, ENSMUSG00000085129, ENSMUSG00000083661, B4galt5, Snai1, Kcng1, Mir7004, Atp9a, Sall4, Gm14261, AY702102, Cyp24a1, Gm14637, ENSMUSG00000085158, Gm14641, Mims2, ENSMUSG00000093160, Bmp7, Pmepa1, Pmepa1os, Npepl1, Ctsz, Zfp970,
Zfp971, Cdh4, Hrh3, Lama5, Slco4a1, Ntsr1, Ythdf1, Chrna4, Fndc11, Stmn3, Samd10, Sox18, Zfhx4, Zc2hc1a, ENSMUSG00000088229, C030034L19Rik, Myef2l, Impa1, Zfand1, Mir124-2hg, Dnajc5b, Cp, Gyg1, Agtr1b, ENSMUSG00000088115,
Gm37136, Pld1, Mecom, Actrt3, Gpr160, Kcnmb2, Gm37640, Gnb4, Pex5l, Dnajc19, ENSMUSG00000084530, Gm42692, Atp11b, Zfp267, Gm43255, Qrfpr, Exosc9, Trpc3, Gm12532, Fat4, ENSMUSG00000086181, Plk4, Pabpc4l, Pcdh18, Gm37229,
ENSMUSG00000103284, Gm37675, Gm20402, ENSMUSG00000106270, ENSMUSG00000106553, Erich6, Igsf10, Gm38186, Mbnl1, P2ry1, ENSMUSG00000102564, Mme, Plch1, Miso1, Ptx3, Veph1, Rarres1, Iqcj, Iqschfp, Smc4, Bche, ENSMUSG00000037096, Gm24150, Rxfp1, Gask1b,
Gm37971, Glrb, ENSMUSG00000103695, Gucy1a1, Npy2r, ENSMUSG00000102595, Mnd1, Fhdc1, Gatb, ENSMUSG00000085527, Kirrel1, Pear1, Nes, ENSMUSG00000097428, Paqr6, Slc25a44, Mir7011, ENSMUSG00000103304, Lmna, Ssr2, ENSMUSG00000078684, 1500004A13Rik, Gon4l, Muc1, Pbxip1,
Kcnn3, Chrnb2, Ints3, S100a4, Crct1, S100a11, S100a10, Celf3, Vps72, Lysmd1, Scnm1, Setdb1, Gm37500, Ensa, Adamtsl4, Tars2, Mrps21, C920021L13Rik, Sv2a, H3c13, ENSMUSG00000064796, Terc, ENSMUSG00000094812, ENSMUSG00000087610, Polr3gl,
Ankrd34a, Pias3, Bcl9, Gm5544, Gm42819, ENSMUSG00000085121, Tbx15, Tent5c, ENSMUSG00000053957, ENSMUSG00000106227, Igsf3, Gm42941, Slc22a15, Gm42682, Nras, Dennd2c, Gm43060, ENSMUSG00000088016, Rhoc, Mov10, Wnt2b, Cttnbp2nl, Wdr77, Atp5pb, Gm42890,
Dennd2d, Kcna3, Rbm15, Kcnc4, ENSMUSG00000105944, Gstm5, 4933431E20Rik, ENSMUSG00000089664, Cyb561d1, Sypl2, ENSMUSG00000105961, Psrc1, Gm12522, Celsr2, Slc25a24, Gm19391, Ntng1, Col11a1, Olfm3, S1pr1, Gm9889, Vcam1, Gm43109, Gpr88, Palmd,
4930455H04Rik, Plppr4, Ptbp2, ENSMUSG00000098097, Gm42928, Gm42929, A730020M07Rik, Arhgap29, Dnttip2, Bcar3, Synpo2, Prss12, ENSMUSG00000105784, Ugt8a, Arsj, Gm42973, Tifa, Fam241a, Egf, Rrh, Mcub, Col25a1, Lef1, Lef1os1, Dkk2,
Npnt, ENSMUSG00000106130, Tacr3, Cenpe, Bdh2, Manba, Nfkb1, ENSMUSG00000080330, Ddit4l, Dnajb14, Bmpr1b, Gbp7, Gbp3, Gm43445, Gm43447, 2410004B18Rik, Mcoln2, Lpar3, Ctbs, Adgrl2, Ptgfr, Gm43618, Gipc2, Nexn, AI115009,
Ak5, Gm40182, St6galnac5, Slc44a5, AI606473, Lhx8, Erich3, Gm6510, Ptger3, Lrrc7, Wls, Lyn, Penk, ENSMUSG00000085996, Bpnt2, Tox, Ca8, Chd7, Clvs1, ENSMUSG00000086233, Gdf6, Ndufaf6, Gm11827, Rad54b, Gem,
Slc26a7, Nkain3, Faxc, ENSMUSG00000046219, Gm11906, Manea, Gm25378, ENSMUSG00000081592, Srsf12, Smim8, Gm12371, Tmem215, B4galt1, Gm25637, Nol6, Ubap1, Fam219a, Dnai1, Galt, Fancg, Atp8b5, ENSMUSG00000087142, Tpm2, Npr2, ENSMUSG00000092675,
Glipr2, ENSMUSG00000086211, Zbtb5, 1700055D18Rik, Polr1e, Trmt10b, ENSMUSG00000085876, Anks6, Galnt12, ENSMUSG00000098518, Stx17, Tmeff1, Pgap4, Grin3a, ENSMUSG00000081504, Frrs1l, Svep1, Zkscan16, Gng10, E130308A19Rik, Zfp618, Col27a1, Mir455, Whrn, Pappa,
Astn2, Dmac1, ENSMUSG00000110373, B230208B08Rik, Lurap1l, ENSMUSG00000081391, Gm26968, Bnc2, ENSMUSG00000086413, Cntln, Adamtsl1, Dennd4c, Slc24a2, Gm12600, ENSMUSG00000073809, Gm13286, ENSMUSG00000086074, ENSMUSG00000094498, Gm13283, Wincr1, Cdkn2b, Caap1, Fggy, Cyp2j13, Cyp2j9,
ENSMUSG00000048747, ENSMUSG00000081096, Kank4, Gm12705, Cachd1, Raver2, Pde4b, Lrp8os2, Podn, Zyg11b, Shisal2a, Gpx7, Calr4, Eps15, Trabd2b, Gm12830, Foxd2, Foxd2os, Tal1, Mob3c, Gm29434, Dmbx1, Ccdc17, ENSMUSG00000082063, Urod,
Hectd3, Ptch2, Plk3, Snord38a, ENSMUSG00000095676, Tmem53, Armh1, B4galt2, Gm12841, Dph2, Med8, Szt2, Cited4, Kcnq4, Rims3, Ppt1, Nt5c1a, Bmp8a, ENSMUSG00000087307, Gm12915, Epha10, Mnmip1, Clspn, Zmym1, Gjb3,
CK137956, Rnf19b, 1700086P04Rik, Hpca, Fndc5, Tssk3, Fam229a, Hdac1, Hcrtr1, Serinc2, Nkain1, Ptpru, ENSMUSG00000084869, ENSMUSG00000070717, Gmeb1, Snora73a, Snhg3, Rpa2, Tent5b, Zdhhc18, Rps6ka1, Crybg2, Sh3bgrl3, Gm30191, Aunip,
Selenon, Mir6403, Ldlrap1, Clic4, Rcan3, Stpg1, Grhl3, E2f2, Asap3, Luzp1, Epha8, 1700037C06Rik, Gm13001, Wnt4, Rap1gapos, AB041806, Fam43b, Tmco4, Nbl1, Pax7, Igsf21, Gm13016, Arhgef10l, Arhgef19, Epha2,
Fam131c, Plekhm2, Casp9, Tmem51, Tmem51os1, Gm13062, Kazn, Pdpn, ENSMUSG00000082248, Miip, Fv1, ENSMUSG00000078494, Agtrap, Draxin, Gm13206, Ubiad1, Gm23303, Casz1, Pex14, Pik3cd, Gm13067, Gpr157, Gm13091, Slc45a1, Thap3,
Nol9, Tas1r1, Plekhg5, Chd5, Ajap1, Wrap73, Megf6, Prdm16, Prdm16os, Prxl2b, Plch2, Gabrd, Mxra8, Mxra8os, AW011738, Samd11, ENSMUSG00000111895, ENSMUSG00000106658, Fzd1, Cdk14, Fam237b, Cfap69, Steap2, Steap1, Zfp804b,
Abcb1b, Gm5106, Abcb4, Grm3, Sema3d, Sema3e, Sema3c, Fgl2, Armc10, Fbxl13, Pmpcb, Reln, Lhfpl3, A930003O13Rik, ENSMUSG00000106269, ENSMUSG00000105987, Snhg26, ENSMUSG00000095205, Hycc1, Nup42, Slc4a2, 2900005J15Rik, En2, Cnpy1, Garem2,
Gm9899, Slc35f6, Mir5625, Gm9924, Nrbp1, Gm9970, Gpn1, ENSMUSG00000107142, Mrpl33, Depdc5, Nkx1-1, Sh3bp2, Add1, Mir7036b, Msantd1, Dok7, E130018O15Rik, Hmx1, Cpz, Afap1, Tada2b, Cfap184, ENSMUSG00000088707, Evc2, Stk32b,
Otop1, Hs3st1, Gm7854, Gm42551, Cc2d2a, Fgfbp1, Prom1, ENSMUSG00000072962, Gm43504, Slit2, Kcnip4, Ppargc1a, Sod3, Lgi2, Pi4k2b, Sel1l3, ENSMUSG00000106808, Arap2, Pgcka1, 5830416I19Rik, ENSMUSG00000093029, Rbm47, Gm26725, Bend4, ENSMUSG00000097840,
ENSMUSG00000106832, Shisa3, ENSMUSG00000106947, Gm42735, Kctd8, ENSMUSG00000093129, Yipf7, Gabrb1, ENSMUSG00000105489, Nipal1, Tec, Spata18, Chic2, Gsx2, Pdgfra, Gm42802, Gm42803, Kdr, Spmap2l, Cenpc1, ENSMUSG00000106282, Rufy3, Slc4a4, Npffr2, Art3,
Cxcl10, Scarb2, Fam47e, Shroom3, Mrpl1, Paqr3, Gm2861, ENSMUSG00000045238, Cfap299, ENSMUSG00000067101, Bmp3, Gm17092, Tmem150c, Coq2, Hpse, Gpat3, ENSMUSG00000087611, Nkx6-1, ENSMUSG00000106492, Mapk10, Dmp1, Thoc2l, Lrrc8d, Barhl2, Gm26872,
ENSMUSG00000099061, Gm29464, Hfm1, Gm26692, ENSMUSG00000105421, Gfi1, ENSMUSG00000090030, Tmem271rt, Cplx1, Zfp1007, ENSMUSG00000072762, A430073D23Rik, Chfr, Pgam5, Ulk1, Gm42778, Gm42780, Mn1, Gm26953, Grk3, Wscd2, Coro1c, Svop, Trpv4, Gltp,
Gm9936, Rnf10, Gm13832, Msi1, Gm43231, ENSMUSG00000107353, Cit, Ccdc60, Hspb8, Vsig10, ENSMUSG00000072688, Nos1, Tesc, Gm42545, Gm9754, Hrk, Gm30657, Gm43051, ENSMUSG00000106991, Lhx5, Lhx5as1, Ptpn11, Hectd4, Sh2b3, LOC118568726,
Tctn1, Gm43412, Rhof, Gm15751, Gm49027, Kntc1, Rsrc2, Cdk2ap1, Gm37415, Kmt5a, Tmem132b, Tmem132c, Stx2, Sumf2, Caln1, Gm43483, Gm42439, Eln, ENSMUSG00000107318, Mettl27, 9030607J07Rik, Mlxipl, ENSMUSG00000106913, Nsun5, ENSMUSG00000085026,
Dtx2, Rasa4, Col26a1, Ift22, Trip6, Gm43012, Actl6b, Mospd3, ENSMUSG00000105408, Nyap1, Trappc14, 6330418K02Rik, Pdgfa, 6330403L08Rik, Uncx, Ints1, Zdhhc4, ENSMUSG00000089889, Cyth3, Eif2ak1, Lmtk2, Bhlha15, Baiap2l1, Dmrt1i, Ptcd1,
Cpsf4, Zkscan14, Wasf3, Gsx1, Flt3, Gm26597, Gm43460, Flt1, ENSMUSG00000106899, Gm43332, ENSMUSG00000107317, Medag, ENSMUSG00000107164, ENSMUSG00000106674, Fry, N4bp2l1, Stard13, Gm43129, Vps50, Calcr, Casd1, Pon2, Slc25a13, Sem1, Dlx6,
Dlx6os1, ENSMUSG00000098326, Dlx5, Tac1, C1galt1, Thsd7a, Gm4876, Met, ENSMUSG00000098767, Gm42852, ENSMUSG00000098570, ENSMUSG00000098791, Wnt2, Lsm8, ENSMUSG00000106874, Kcnd2, Wnt16, Cadps2, Iqub, Grm8, ENSMUSG00000043340, Gm42547, Arf5, Ccdc136, ENSMUSG00000092956,
Smkr-ps, Ube2h, 1700095J07Rik, ENSMUSG00000086542, 2210408F21Rik, Gm13848, Exoc4, Gm1401, Lrguk, Bpgm, Cald1, Slc23a4, Chrm2, 9330158H04Rik, Ptn, Dgki, Zc3hav1l, Klrg2, Clec2l, Tbxas1, Parp12, 4930599N23Rik, Dennd2a, Adck2, Dennd11,
ENSMUSG00000104326, ENSMUSG00000092928, Npy, Spmip4, Gm44109, Gm44402, Skap2, Gm44077, Jazf1, Gm4872, Chn2, 9130019P16Rik, Wipf3, Pde1c, Fkbp9, Ppm1k, Abcg2, Nap1l5, Fam13a, Grid2, Hpgds, Qrfprl, Ndnf, Gm44233, Gm44281,
Mad2l1, Spmip9, 0610030E20Rik, Sh2d6, Gm44202, Gm20383, Eva1a, Sema4f, Loxl3, Dok1, Tlx2, Wbp1, Gm44287, Stambp, Vax2, Vax2os, Dysf, Cyp26b1, Spr-ps1, Mir705, Tgfa, ENSMUSG00000101655, Snrnp27, Anxa4, Antxr1,
Gm44414, Prokr1, ENSMUSG00000108118, Efcc1, Gm44210, ENSMUSG00000108010, Gm43937, Gm44207, Txnrd3, Iqsec1, ENSMUSG00000097693, 1810044D09Rik, Gm45218, Fgd5, Mrps25, A730049H05Rik, Eogt, Gm44065, Gm23703, ENSMUSG00000088699, Gm20696, Eif4e3, Gpr27, ENSMUSG00000107558, Gm44116,
Gxylt2, Chl1, Gm44436, Cntn6, Cntn4, Setmar, Sumf1, Lhfpl4, Camk1, Ttll3, Jagn1, Prrt3, Atp2b2, Slc6a11, ENSMUSG00000107411, Mkrn2, Cand2, Plxnd1, ENSMUSG00000092625, Zfand4, Gm44103, Zfp422, Cxcl12, Gm43863, Rasgef1a,
Csgalnact2, Ret, Wnt5b, Ninj2, Tmem121b, Gm44124, Gm44148, Aicda, Apobec1, Slc2a3, Eno2, Lrrc23, ENSMUSG00000055818, Ptms, Chd4, Mir7045, Tuba3a, Ltbr, Kcna5, Kcna1, Gm42738, ENSMUSG00000076327, Tead4, Gm44190, Foxm1,
Rhno1, Clec2d, 2310001H17Rik, Gm47861, Borcs5, Gm44238, Gprc5a, Smco3, Rerg, Eps8, Mgst1, Plekha5, Gm30524, Pde3a, ENSMUSG00000100707, Slco1c1, Kcnj8, Gm7457, ENSMUSG00000087302, Etfrf1, Dnai7, Kras, Gm15706, ENSMUSG00000087277, Gm44428,
ENSMUSG00000085658, Sspn, Gm44086, Bmal2, ENSMUSG00000107964, Pthlh, ENSMUSG00000086019, Gm17216, Bicd1, Cacng7, Ssc5d, Sbk2, Zfp579, Zfp784, Zfp583, Zim1, Peg3, Usp29, ENSMUSG00000098657, Zfp773, Zfp418, Zfp606, Meis3, Inafm1, Gm45508,
Gm29443, Gm44589, Prkd2, Ccdc8, Rtn2, ENSMUSG00000108854, A930016O22Rik, Gemin7, Zfp296, Relb, Bcam, Gm26600, Gm19345, Zfp235, Zfp111, Zfp109, Grik5, Lipe, B3gnt8, Ccdc97, Ltbp4, Shkbp1, Ttc9b, Zfp974, Lrfn1,
Spred3, Psmd8, Kcnk6, Spint2, Ppp1r14a, Sipa1l3, Zfp84, Zfp30, Capns1, Gm26810, Lrfn3, Lin37, Haus5, Gm21982, Lsr, Fam187b, ENSMUSG00000104113, Wtip, ENSMUSG00000086184, Gm12781, Chst8, Pepd, Gm35611, Slc7a10, Cep89,
Faap24, Gm37452, Gm30684, Zfp939, ENSMUSG00000046372, Gm44573, ENSMUSG00000074903, AI987944, Gm17102, Zfp975, Zfp819, Klk2-ps, Gm26247, Shank1, Syt3, Gm18256, Pnkp, Cpt1c, Kash5, Hrc, Ntf5, Gm45442, Kcnj11, Gm45282, ENSMUSG00000109203,
ENSMUSG00000108950, Nell1, Svip, Luzp2, Gabrg3, Gm9962, Gabra5, Gabrb3, Atp10a, ENSMUSG00000096189, Mkrn3, Peg12, Fan1, Pcsk6, Gm20684, Gm18988, Lysmd4, 1700112J16Rik, Gm44668, ENSMUSG00000109329, Lrrc28, ENSMUSG00000108821, Gm44688, Gm37620, St8sia2,
Akap13, Mir7-2, Acan, Gm26633, Abhd2, ENSMUSG00000108387, Fanci, Gm37608, Gm45168, Ticrr, Kif7, Pex11a, Wdr93, Mesp1, Mesp2, Man2a2, Furin, Gm15880, Iqgap1, Nmb, Zfp592, Gm44899, Gm44967, Pde8a, Homer2,
Tm6sf1, Sh3gl3, Gm45089, Adamtsl3, Gm44916, Cemip, Ctxnd1, Zfand6, 2610206C17Rik, Folh1, Nox4, Prss23, Gm45199, Gm26862, Lrrc32, Wnt11, Gm18943, Serpinh1, Gm15635, Neu3, Xrra1, Spcs2, Chrdl2, P4ha3, Stard10,
ENSMUSG00000110301, ENSMUSG00000073985, Trim6, Trim12c, Cckbr, Smpd1, Hpx, Dchs1, Olfml1, Gm44773, Ppfibp2, Tub, Lmo1, Nrip3, Scube2, Ipo7, Adm, Ampd3, B430319F04Rik, Parva, ENSMUSG00000085049, ENSMUSG00000085945, Rras2, Pde3b, 4933406I18Rik,
Cyp2r1, Calca, Insc, Sox6, ENSMUSG00000030664, Tmc7, Gm45236, Ccp110, Vps35l, ENSMUSG00000108979, Gpr139, Gm45792, Rexo5, Eri2, Ldaf1, ENSMUSG00000109445, Abca15, Mosmo, ENSMUSG00000097343, Slc68a2, Cdr2, ENSMUSG00000108351, Plk1, ENSMUSG00000086942, Lcmt1,
Hs3st4, Gm27040, 3100003L05Rik, Il4ra, Bola2, Slx1b, Mapk3, Gm57854, Sephs2, Gm44729, Zfp747, Zfp747l1, Zfp764, Phkg2, Gm28198, Bckdk, Armc5, Tgfb1i1, Rusf1, Rgs10, Bub3, Gpr26, Lhpp, Ctbp2, Gm28747,
Nps, Ebf3, Cfap46, Kndc1, Mir202, ENSMUSG00000085354, Mir7686, Spef1l, Msx3, Fuom, Paox, Pgghg, Pidd1, Cd151, Gm10575, Phlda2, Osbpl5, Cttn, Gm14376, Fgf3, Tpcn2, Arhgef18, Saxo5, Zfp358, Stxbp2,
Retn, Shcbp1, Nalf1, ENSMUSG00000105098, Tnfsf13b, Myo16, ENSMUSG00000109432, ENSMUSG00000109271, Gm32540, Tex29, A230072I06Rik, Gm45560, ENSMUSG00000109582, Atp11a, Mcf2l, ENSMUSG00000086770, Mir9768, Grtp1, ENSMUSG00000099338, Tdrp, Dlgap2, Xkr5, ENSMUSG00000095766, Ckap2, Mrps31,
Gm45453, Plat, Ank1, Gm15816, Sfrp1, Zmat4, Gm45163, Ido1, Kcnu1, Fnta, Gm45647, Rab11fip1, Got1l1, ENSMUSG00000109953, Rbpms, ENSMUSG00000110178, ENSMUSG00000054247, Tnks, Gm35021, Cldn23, Prag1, Gm38414, Trmt9b, Sgcz, ENSMUSG00000110236,
Micu3, Zdhhc2, B430010I23Rik, Fat1, ENSMUSG00000110409, ENSMUSG00000097491, ENSMUSG00000110374, Aga, Vegfc, Hmgb2, Aadat, Hpf1, Cbr4, Marchf1, Npy1r, 1700125H03Rik, Csgalnact1, Lpl, Lzts1, Zfp868, Zfp964, Zfp866, Gm20422, Atp13a1, Homer3,
Klhl26, Tmem59l, ENSMUSG00000110052, ENSMUSG00000020887, Babam1, Ushbp1, Gtpbp3, Mvb12a, Fcho1, Zfp961, Klf2, Sin3b, Arhgap10, ENSMUSG00000097882, Prmt9, Pou4f2, Hhip, Gm9725, Rnf150, Ndufb7, Pkn1, Mir8111, Misp3, Mir1199, Palm3,
Ier2, Trmt1, G430095P16Rik, Dand5, Syce2, Klf1, Man2b1, ENSMUSG00000098434, Nkd1, Tox3, Gm45666, Irx3, ENSMUSG00000046413, Gm36670, ENSMUSG00000110274, Irx5, Irx6, ENSMUSG00000110534, ENSMUSG00000093005, Gm45804, Pllp, Dok4, Ccdc102a, Adgrg1, Mmp15,
Csnk2a2, Cfap263, Gins3, Gm45258, Cdh11, Bean1, Tk2, Cmtm4, Pdp2, Rrad, Gm33023, Tradd, Fbxl8, Nol3, Hsd11b2, Ripor1, Enkd1, 4933405L10Rik, Tsnaxip1, Ranbp10, Nrn1l, Pskh1, Slc12a4, 1810019D21Rik, Has3,
Zfhx3, D030068K23Rik, Atxn1l, Phlpp2, Gm17344, Calb2, Hydin, ENSMUSG00000097409, Mtss2, Cog4, Sf3b3, Fcsk, St3gal2, Ddx19b, Mlkl, Fa2h, ENSMUSG00000092086, Adamts18, Vat1l, Gm15655, Atmin, Gm20694, Plcg2, Wfdc1, Meak7,
Klhl36, Crispld2, Cibar2, Clmb, ENSMUSG00000098560, Foxc2, Gm45833, Jph3, ENSMUSG00000097812, Gm37497, Piezo1, Cbfa2t3, ENSMUSG00000110523, Vps9d1, Zfp276, Fanca, Spire2, Def8, Dbndd1, Drc4, Rhou, Map3k21, Gm26759, Gm26397, Pard3,
ENSMUSG00000090074, Gm32856, Gm10722, Gm10720, Gm10718, Gm10717, Gm10715, Alkbh8, Cwf19l2, Msantd4, Gria4, Cep126, Pgr, Arhgap42, Cntn5, ENSMUSG00000109590, Jrkl, Ccdc82, Mtmr2, Endod1, Cwc15, Kdm4d, Gpr83, Smco4, Zfp266,
Eif3g, Icam4, Dnm2, Tmed1, Spc24, Rab3d, Ccdc159, Tmem205, Epor, Zfp872, Zfp809, Dpy19l2, Glb1l2, Gm48902, Snx19, ENSMUSG00000111109, Adamts15, Adamts8, ENSMUSG00000097701, Barx2, Arhgap32, Gm47858, Tirap, Ei24, Slc37a2,
Gm48081, Msantd2, Gm48127, Gm48129, Gm16096, Gm48565, 1700063D05Rik, Gm48710, Sorl1, Grik4, A030010E16Rik, C1qtnf5, Mcam, Abcg4, ENSMUSG00000060380, Gm47205, Gm47231, Gm47232, Ddx6, Phldb1, Kmt2a, ENSMUSG00000110773, Mpzl3, Gm48840, Scn4b,
Il10ra, Fxyd6, Dscaml1, Cep164, Bud13, 4930448E22Rik, Gm47153, Gm31816, ENSMUSG00000111570, Gm25558, Zc3h12c, AI593442, Gm1715, Gm16380, Elmod1, Tnfaip8l3, Hykk, Chrna5, Chrna3, Isl2, Gm17226, Scaper, Gm7435, Cspg4, Cimap1c,
Snx33, Commd4, Mpi, Pml, Hcn4, Bbs4, Lrrc49, Larp6, ENSMUSG00000095956, 4933433G08Rik, Kif23, Cln6, Skor1, Megf11, Igdcc3, Ubap1l, Plekho2, Pif1, Rbpms2, Oaz2, Aph1b, Rps27l, C2cd4a, Foxb1, Fam81a,
Aldh1a2, Cgnl1, Mns1, Tex9, Prtg, Pygo1, Unc13c, Arpp19, Ooep, Cd109, Col12a1, Mei4, Sh3bgrl2, ENSMUSG00000111820, Gm2109, Bckdhb, Gm36278, Prss35, ENSMUSG00000111874, Tbx18, Zfp949, ENSMUSG00000095772, 9330159M07Rik, Gm26611, Minar1,
Adamts7, Tbc1d2b, Zic1, Gm37477, Plscr1, Plscr2, Pcolce2, Gm16127, ENSMUSG00000100825, ENSMUSG00000056418, ENSMUSG00000085541, Mrps22, ENSMUSG00000098939, Foxl2, Foxl2os, 4930519F24Rik, Ky, ENSMUSG00000089497, 4932413F04Rik, Gm37563, Ppm1m, Poc1a, Cish, Gm17040, Hyal2,
Gm9917, Hyal3, Naa80, ENSMUSG00000102324, Gnai2, Sema3f, Mon1a, Gm23856, Gm20529, Apeh, Nicn1, Gm37401, Klhdc8b, Qars1, ENSMUSG00000092915, Mir425, Ip6k2, Trex1, Gm7628, Als2cl, Tmie, Ubp1, Crtap, Cmtm8, Gm4668,
Rbms3, Gm17396, ENSMUSG00000097240, Gm33460, Itga9, Dlec1, Acaa1a, Scn5a, ENSMUSG00000110730, Sec22c, Gm26797, Gm47136, Zkscan7, Zfp105, Tmem158, Lars2, Limd1, Shroom4, Flicr, Ppp1r3f, Syp, Praf2, Gripap1, Pqbp1, Timm17b,
Suv39h1, Ebp, B630019K06Rik, Lancl3, Xk, Slc9a7, Rp2, Ndufb11, Rbm10, Elk1, Uxt, A230072C01Rik, Zfp182, Zfp300, Klhl13, Gm14523, Dock11, Pgrmc1, Slc25a5, Ube2a, Nkrf, Rpl39, Upf3b, Nkap, Cul4b,
Mcts1, Gria3, Thoc2, Xiap, Gm37564, Dcaf12l1, Apln, Zdhhc9, Slc25a14, Enox2, Firre, Mbnl3, Hs6st2, ENSMUSG00000086173, Hprt1, Pabir2, Rtl8c, Rtl8a, ENSMUSG00000081119, ENSMUSG00000086711, Ints6l, Slc9a6, Htatsf1, Zic3, Fgf13,
Mcf2, Atp11c, Cdr1os, Gm53013, Aff2, Gm14705, Eola1, Tmem185a, Mtmr1, Cd99l2, Prrg3, F8a, Zfp275, Pdzd4, L1cam, Naa10, Irak1, Mir718, Mir5132, Flna, Gdi1, Plxna3, Slc10a3, Mpp1, Rab39b,
Gm25421, Dxz4, Prkx, Prrg1, Tmem47, Dmd, Tab3, Gm14764, Pcyt1b, Eif2s3x, Klhl15, Gspt2, ENSMUSG00000073051, Eda, Dlg3, Med12, Ercc6l, Cited1, Gm14858, Hdac8, Chic1, Tsix, Jpx, ENSMUSG00000099189, ENSMUSG00000081004,
Rlim, Nexmif, Abcb7, 5530601H04Rik, Magee1, 5330434G04Rik, Atrx, Taf9b, Chmp1b2, Tent5d, Brwd3, Sh3bgrl, Pou3f4, Rps6ka6, Hdx, Chm, Diaph2, Tmem35a, Zmat1, Gprasp2, Arxes1, Tceal9, Tceal3, BC065397, Fam199x,
Pwwp3b, Rnf128, Morc4, ENSMUSG00000086441, Frmpd3, Prps1, Mid2, Psmd10, Atg4a, Nxt2, Ammecr1, Pak3, Dcx, Alg13, Amot, Vcf2, Gm15138, Fam120c, A230072E10Rik, Gpr173, 3010001F23Rik, Shroom2, Usp51, Mageh1, 9530051G07Rik,
Nbdy, ENSMUSG00000109128, Spin2c, Acot9, Ptchd1, ENSMUSG00000055109, Sms, Mbtps2, Sh3kbp1, Phka2, Rai2, Reps2, Vegfd, Glra2, Ofd1, Trappc2, Tceanc, Gm1720, Prps2, Frmpd4, Gm15726

Transcription factor: Arnt2 (aryl hydrocarbon receptor nuclear translocator 2)
